# Fndc8

Organism: Mus musculus
Source: miEAA, miRTarBase mature

microRNAs (2):
- mmu-miR-329-3p
- mmu-miR-362-3p
